# Ups In Wt Vs. Plp

Organism: Homo sapiens
Source: Enrichr library Enrichr Users Contributed Lists 2020
Set type: gene lists contributed by users
Resource: https://maayanlab.cloud/Enrichr

Genes (490):
MAPK6, UBTF, POLR3GL, PCGF2, JMJD1C, BAZ2A, PCNP, B4GALNT4, ZIC5, ELF2, APIP, SAMD8, TJAP1, STRBP, TIMM10B, ECE2, RNF181, TSPAN9, NFYC, PPP4R3A, HEMK2, REPIN1, MAPDA, WDR19, PDE7B,
PARS2, ZBTB33, TEAD3, STXBP5, EML4, TYW5, ETFBKMT, PIGW, LRSAM1, DBT, AFG2B, SLC25A18, BIVM, RCOR3, E4F1, ENTPD6, RTEL1, ZBTB3, ASCC2, DYRK2, ZEB1, PARP6, TSKU, SNX6, GABPA,
TTBK2, HEXIM2, BDKRB2, SAMD10, P2RY12, DAB2, IL18BP, JADE3, EFEMP2, YOD1, MPHOSPH9, GATAD2B, MOB2, FXYD2, RRAS, FBXO3, AAMDC, RAB3IP, RNF141, GJA4, FAM168A, LCMT2, DACH2, TRAPPC8, LAPTM5,
EZH2, PLP1, TTC9C, SCYL3, TACO1, MTURN, INSIG2, NUMB, LCP1, ADAMTS15, DNAJB4, PPFIA3, TAF9, PRKY, HARS2, TPX2, CDC7, FGFR2, CPEB1, MAPK10, STOX1, TOR1AIP1, GNE, NADK2, CTNND2,
ZEB2, BIRC8, PIGZ, NOL9, TCEAL3, MARK2, RAB15, CDC42EP1, SLC11A2, BTBD6, CDV3, SMCR8, SEC16A, IL17RB, CCDC190, TINF2, AHNAK, CD74, LARP4B, DGCR8, PARP16, GRM7, FAM204A, INTS3, CSMD3,
SMC6, GLCCI1, ERICH6, CRADD, HNRNPCL4, SNX32, FANCL, FUBP1, TIPE1, NEO1, USF2, NLGN1, LIMK1, CACNA1H, HIF1A, DCAF11, MOSPD1, C2CD2L, VWA1, MYO18A, ZKSCAN5, CACNA2D1, TANC1, TMPO, ERC2,
CDK14, ENTPD4, SAMD5, TMEM219, UBE3A, GTF2I, AGPAT1, TMEM176B, ZHX3, ST8SIA3, AMDHD2, LUC7L2, RNF6, MORN1, UNC119, PIK3CA, PQBP1, PARVG, CUEDC2, XRCC4, ABHD10, DDX23, AXIN1, KLF16, PICK1,
ADIPOR1, PIGO, ANKRD11, ACSL1, SCN3B, CTSA, SYNJ2, LY6E, RSPRY1, MPV17L, FCER1G, EXO5, ZBTB16, ALDH2, RNF180, LURAP1, GDF1, RAB3D, DNAJA1, TCF3, DOK3, TRIM45, ZCCHC17, UCMA, PDE2A,
NUDT13, BCL9, KXD1, USF3, SRSF11, PTPRU, PRDM9, GYPC, NTM, SGK2, PER1, TPD52L2, NEK6, FNBP1, TYK2, GPR173, RAP1GAP2, ATR, LRRTM4, NPM3, ARHGAP27, PRP4K, SESN2, MATK, PIAS3,
RNH1, DDX17, CDH19, DIAPH3, TBKBP1, GRTP1, ZCWPW1, P2RX7, PNKD, IGSF1, RCVRN, SNHG10, GUK1, JDP2, MRPL18, PRR5, STX3, TRIM23, STAT5A, CELF1, HS6ST2, HAP1, PROKR1, PHF23, LY96,
SSTR2, MADD, KCNK2, CDPF1, ABCA7, TMEM198B, ZBED5, REST, CAP1, AGFG1, ADAM1A, SPRY1, RNU11, REV1, FERMT3, SNX14, LRRC75A, NABP2, IL1R2, CLIP1, EVA1C, CDC25B, GIGYF1, FAM135A, HYAL1,
HRAS, HCN3, TTC17, XKR6, SEC14L5, TSPAN33, ARB2A, G3BP2, FXR1, GADD45GIP1, RMP64, NUP43, LIPT2, WHAMM, ADAM8, RAD1, PLPP5, FHOD3, TOMM40, YTHDC1, TUBGCP2, NR1H3, TCEAL5, TANC2, ARMCX5-GPRASP2,
SLITRK3, FGF14, ABCG1, TACC1, JADE1, TRA2A, SQSTM1, BEND6, SPRED3, KBTBD3, EXOC6, TANGO2, USP15, CEP72, NPFF, CKLF, DIP2B, SLC25A14, COL9A1, KIT, E2F8, SMARCA1, TTC28, GNPDA2, NTHL1,
PRPH, TRMT2A, LINGO4, DYSF, ARHGDIB, ARHGEF11, ATP2B1, LRRFIP1, CRYAB, PDE8B, CSNK1A1, RPS6KA3, PAFAH2, DRC10, WDFY2, TLE6, CHTOP, VPS54, DHX9, HMGA1, KANSL1L, DCX, IPMK, HNRNPC, MAST1,
SENP2, GFRA1, GK5, KAT5, TAF11, WNK1, ARHGAP29, TLE4, GPRASP2, ZBED3, TBC1D24, ASPH, AQR, CLEC4D, ZBTB12, ATP13A4, KTN1, PRKX, SPATS2, SNAPC5, CDC42BPA, DNAAF3, NSD3, FURIN, PPP1R16B,
LPIN1, INO80B, ACTR1B, STAT1, IFFO1, MTHFD2L, SLC45A4, DONSON, GATAD2A, GNG3, NPNT, LZIC, ARMCX2, SLC39A13, SLC36A4, EXOC1, ERI2, PSMD5, SOCS2, CRISPLD1, MED13, JPX, NSUN3, PRM1, TCF19,
EZR, BPTF, RETSAT, MLH1, SNORD32A, AGTPBP1, RNF10, ITIH5, XIAP, PALM, PRKAG2, SLC7A6, ZFP41, PHKB, AMN1, CSF1R, ZMYND8, DPF3, LSP1, CNPY1, PTPRD, PLCB4, MOSPD3, DLG1, DMRTB1,
IFT122, SPHK1, SENP3, OSBPL10, PRDM7, SRRD, CNNM3, CBLB, MTG2, CEP57L1, HIGD1A, UBR3, MKI67, HNRNPCL2, AVEN, MTDH, CLEC11A, ERP27, TRIP10, GPSM1, POLD4, FBXL5, AAK1, CDS2, RNPC3,
ATP8A1, TARS2, PFN4, GPR85, HNRNPCL1, RAD23A, SREBF1, AP3S1, GRIFIN, SLC25A22, WFDC12, ZDHHC24, E2F3, UAP1, WDR25, PHTF1, LSM4, PAK3, TFEB, STAM, TIMP4, NPY, LARS2, NETO2, LIG3,
AHCYL2, CHML, WIPI2, NIN, OLFM2, PHF7, CMTM3, KIF13B, GALK2, LRRC57, DUT, CAB39, FEN1, XPO6, SLC75A1
